Gene class: Elevated expression in Kidney Chromophobe (TCGA) (cancer)
Species: Homo sapiens
Database: Human Protein Atlas

Genes (427):
- ABTB2: (cancer enhanced, 26.4 pTPM)
- ACACB: (cancer enhanced, 27.7 pTPM)
- ACADL: (cancer enhanced, 17.8 pTPM)
- ACADS (acyl-CoA dehydrogenase short chain): (cancer enhanced, 135.9 pTPM)
- ACAT1: (cancer enhanced, 542.4 pTPM)
- ACOT6: (cancer enhanced, 3.7 pTPM)
- ACSL1: (cancer enhanced, 266.9 pTPM)
- ACSS3: (cancer enhanced, 51.2 pTPM)
- ACVR1C: (cancer enhanced, 3.0 pTPM)
- ADAMTSL1: (group enriched, 21.7 pTPM)
- ADCY1: (cancer enhanced, 17.5 pTPM)
- ADCYAP1 (adenylate cyclase activating polypeptide 1): (group enriched, 15.4 pTPM)
- ADGRF5: (group enriched, 102.0 pTPM)
- ADRB1 (adrenoceptor beta 1): (group enriched, 4.9 pTPM)
- ALDH1A2: (cancer enhanced, 33.1 pTPM)
- ALPK3 (alpha kinase 3): (cancer enhanced, 21.6 pTPM)
- AMPD3: (cancer enhanced, 38.5 pTPM)
- ANGPT1: (cancer enriched, 24.8 pTPM)
- ANGPTL1: (cancer enhanced, 15.7 pTPM)
- ANKDD1B: (cancer enhanced, 5.5 pTPM)
- ANKRD29: (cancer enhanced, 24.4 pTPM)
- ANO4: (cancer enhanced, 7.4 pTPM)
- ANO5: (cancer enriched, 7.5 pTPM)
- AQP6: (cancer enriched, 182.2 pTPM)
- ARHGAP6: (group enriched, 32.2 pTPM)
- ARL6: (cancer enhanced, 17.2 pTPM)
- ARSJ: (cancer enhanced, 16.4 pTPM)
- ART5: (group enriched, 9.7 pTPM)
- ASB11: (group enriched, 1.5 pTPM)
- ASB5: (cancer enhanced, 8.9 pTPM)
- ASCL3: (group enriched, 2.7 pTPM)
- ASCL4: (cancer enhanced, 2.0 pTPM)
- ATP10D (ATPase phospholipid transporting 10D (putative)): (cancer enhanced, 18.0 pTPM)
- ATP1A3: (group enriched, 24.8 pTPM)
- ATP2B2: (cancer enhanced, 13.5 pTPM)
- ATP6AP2: (cancer enhanced, 382.2 pTPM)
- ATP6V0A4 (ATPase H+ transporting V0 subunit a4): (cancer enriched, 468.3 pTPM)
- ATP6V0C: (cancer enhanced, 1478.8 pTPM)
- ATP6V0D2: (cancer enriched, 632.9 pTPM)
- ATP6V1A: (cancer enriched, 228.4 pTPM)
- ATP6V1B1: (group enriched, 522.6 pTPM)
- ATP6V1C2: (group enriched, 53.9 pTPM)
- ATP6V1G3: (cancer enriched, 192.3 pTPM)
- AVPR1A: (cancer enriched, 45.7 pTPM)
- B4GALNT2: (cancer enhanced, 15.2 pTPM)
- BCO2: (cancer enhanced, 7.9 pTPM)
- BMPR1B: (group enriched, 41.1 pTPM)
- BPIFA2: (group enriched, 5.3 pTPM)
- BSND: (cancer enriched, 20.8 pTPM)
- C10orf71: (group enriched, 1.3 pTPM)
- C12orf75 (chromosome 12 open reading frame 75): (cancer enhanced, 229.2 pTPM)
- C16orf89: (group enriched, 85.4 pTPM)
- C3orf18: (cancer enhanced, 35.3 pTPM)
- C4orf51: (group enriched, 1.3 pTPM)
- C7orf57 (chromosome 7 open reading frame 57): (cancer enhanced, 6.0 pTPM)
- CA10: (group enriched, 10.8 pTPM)
- CA12: (cancer enriched, 881.0 pTPM)
- CA2: (cancer enriched, 753.6 pTPM)
- CALCR: (group enriched, 1.3 pTPM)
- CAPS2: (cancer enhanced, 2.8 pTPM)
- CASR: (cancer enhanced, 3.9 pTPM)
- CCBE1 (collagen and calcium binding EGF domains 1): (cancer enriched, 12.7 pTPM)
- CCDC198: (group enriched, 20.8 pTPM)
- CCDC28B: (cancer enhanced, 83.5 pTPM)
- CCDC68: (cancer enhanced, 12.7 pTPM)
- CCKAR: (cancer enriched, 4.0 pTPM)
- CCRL2: (cancer enhanced, 25.1 pTPM)
- CDH12: (cancer enhanced, 2.4 pTPM)
- CDH16 (cadherin 16): (cancer enhanced, 500.3 pTPM)
- CDKL2: (group enriched, 3.8 pTPM)
- CEND1: (group enriched, 33.9 pTPM)
- CFTR: (group enriched, 86.1 pTPM)
- CGNL1: (cancer enhanced, 88.9 pTPM)
- CHCHD10: (cancer enhanced, 618.5 pTPM)
- CHD5: (cancer enhanced, 1.8 pTPM)
- CHRM1: (group enriched, 20.6 pTPM)
- CKB: (cancer enhanced, 1264.0 pTPM)
- CKMT2: (cancer enriched, 156.1 pTPM)
- CLCNKA: (cancer enriched, 64.6 pTPM)
- CLCNKB: (cancer enriched, 485.9 pTPM)
- CLDN8: (group enriched, 169.2 pTPM)
- CLEC3B: (cancer enhanced, 154.2 pTPM)
- CLNK: (cancer enriched, 63.4 pTPM)
- CNGB1: (cancer enhanced, 4.4 pTPM)
- CNTN3: (cancer enhanced, 5.8 pTPM)
- CNTNAP5: (cancer enriched, 6.3 pTPM)
- COL4A3: (group enriched, 7.9 pTPM)
- COL4A4: (cancer enhanced, 11.8 pTPM)
- COX7A1: (cancer enriched, 760.3 pTPM)
- CPEB4: (cancer enhanced, 57.6 pTPM)
- CPLX1: (cancer enhanced, 25.3 pTPM)
- CPT1B: (cancer enhanced, 57.0 pTPM)
- CPXM2: (cancer enriched, 117.9 pTPM)
- CR1L: (cancer enriched, 1.1 pTPM)
- CRIP3: (cancer enhanced, 11.5 pTPM)
- CRTAC1: (group enriched, 329.5 pTPM)
- CRY2: (cancer enhanced, 72.1 pTPM)
- CTNNA2 (catenin alpha 2): (group enriched, 11.6 pTPM)
- CTTNBP2: (cancer enhanced, 18.4 pTPM)
- CWH43: (group enriched, 32.4 pTPM)
- CYFIP2: (cancer enhanced, 78.0 pTPM)
- CYP11A1: (cancer enhanced, 11.3 pTPM)
- DCPS: (cancer enhanced, 78.0 pTPM)
- DDIT3: (cancer enhanced, 291.0 pTPM)
- DEFB1: (group enriched, 2427.5 pTPM)
- DGKI: (group enriched, 9.8 pTPM)
- DHRS2: (cancer enhanced, 322.4 pTPM)
- DHRS7: (group enriched, 823.9 pTPM)
- DLG2 (discs large MAGUK scaffold protein 2): (cancer enhanced, 10.7 pTPM)
- DMRT2: (cancer enriched, 239.3 pTPM)
- DMTN: (cancer enhanced, 171.3 pTPM)
- DNASE1: (cancer enhanced, 46.0 pTPM)
- DNTT: (cancer enriched, 2.3 pTPM)
- DUSP15: (cancer enriched, 144.3 pTPM)
- EBF2: (group enriched, 14.9 pTPM)
- EFHD1: (group enriched, 235.1 pTPM)
- EGF: (cancer enriched, 27.8 pTPM)
- ELAVL2: (cancer enhanced, 10.5 pTPM)
- ELOVL7: (cancer enhanced, 51.4 pTPM)
- ELSPBP1: (cancer enhanced, 1.3 pTPM)
- EMX1: (group enriched, 23.6 pTPM)
- EMX2: (group enriched, 26.5 pTPM)
- ENAM: (group enriched, 9.2 pTPM)
- ENSG00000258691: (cancer enhanced, 2.4 pTPM)
- ENSG00000260272: (cancer enhanced, 3.3 pTPM)
- ENSG00000268434: (cancer enhanced, 2.4 pTPM)
- ENSG00000288637: (cancer enhanced, 1.0 pTPM)
- EPDR1: (cancer enhanced, 111.1 pTPM)
- ERLN: (cancer enhanced, 31.0 pTPM)
- ERP27: (cancer enriched, 339.1 pTPM)
- ERVFRD-1: (cancer enhanced, 2.1 pTPM)
- ESRRB: (cancer enriched, 3.3 pTPM)
- ESRRG: (cancer enriched, 18.4 pTPM)
- FABP3: (group enriched, 83.7 pTPM)
- FAM110B: (cancer enhanced, 27.1 pTPM)
- FAM131C: (group enriched, 25.9 pTPM)
- FAM13C: (cancer enhanced, 22.0 pTPM)
- FAM169A: (cancer enhanced, 9.4 pTPM)
- FAM184B: (cancer enhanced, 4.7 pTPM)
- FAM221B: (cancer enhanced, 5.5 pTPM)
- FAM222A: (cancer enhanced, 23.8 pTPM)
- FAM24B: (cancer enriched, 31.2 pTPM)
- FBN3: (cancer enhanced, 19.7 pTPM)
- FGF14: (cancer enhanced, 5.4 pTPM)
- FGF7: (cancer enhanced, 35.4 pTPM)
- FGF9: (cancer enriched, 26.5 pTPM)
- FHOD3: (cancer enhanced, 40.5 pTPM)
- FNDC5: (group enriched, 4.9 pTPM)
- FNIP2: (cancer enhanced, 52.3 pTPM)
- FOLR3: (cancer enhanced, 13.1 pTPM)
- FOXI1: (cancer enriched, 405.6 pTPM)
- FOXI2 (forkhead box I2): (cancer enriched, 58.2 pTPM)
- FRG2C (FSHD region gene 2 family member C): (cancer enriched, 5.7 pTPM)
- FRMD7: (cancer enriched, 4.1 pTPM)
- FXYD2: (group enriched, 5066.0 pTPM)
- FXYD4: (group enriched, 91.7 pTPM)
- FXYD6-FXYD2 (FXYD6-FXYD2 readthrough): (group enriched, 11.6 pTPM)
- FYB2: (cancer enhanced, 6.3 pTPM)
- G0S2: (cancer enhanced, 188.7 pTPM)
- GABARAPL1: (cancer enhanced, 447.7 pTPM)
- GADD45G: (cancer enhanced, 124.9 pTPM)
- GAGE12E: (cancer enhanced, 2.0 pTPM)
- GALNT17: (cancer enriched, 130.4 pTPM)
- GALNTL6: (cancer enriched, 5.6 pTPM)
- GALR1: (group enriched, 2.5 pTPM)
- GAS2: (cancer enhanced, 14.3 pTPM)
- GATA2: (group enriched, 46.1 pTPM)
- GCGR: (group enriched, 28.3 pTPM)
- GCOM1: (cancer enriched, 19.1 pTPM)
- GJD2 (gap junction protein delta 2): (group enriched, 1.6 pTPM)
- GLDN: (cancer enhanced, 24.6 pTPM)
- GLTP: (cancer enhanced, 319.2 pTPM)
- GOLGA6L7 (golgin A6 family like 7): (cancer enhanced, 1.6 pTPM)
- GPAT3: (cancer enriched, 61.7 pTPM)
- GPD1L: (cancer enhanced, 76.2 pTPM)
- GPRC6A: (cancer enriched, 11.4 pTPM)
- GPRIN3: (cancer enhanced, 13.4 pTPM)
- GRB14: (cancer enhanced, 10.3 pTPM)
- GRIK5: (group enriched, 10.6 pTPM)
- GRM1: (cancer enriched, 3.0 pTPM)
- GRM3: (group enriched, 2.1 pTPM)
- GSTM5: (cancer enhanced, 52.8 pTPM)
- HAGHL: (cancer enhanced, 55.8 pTPM)
- HCAR3: (group enriched, 4.7 pTPM)
- HCN2: (cancer enhanced, 35.5 pTPM)
- HEPACAM2: (cancer enriched, 172.7 pTPM)
- HHATL: (cancer enhanced, 35.4 pTPM)
- HOXD8 (homeobox D8): (cancer enhanced, 40.2 pTPM)
- HS6ST3: (cancer enriched, 16.7 pTPM)
- HSD11B2: (cancer enriched, 1271.4 pTPM)
- HTR3B: (cancer enhanced, 1.6 pTPM)
- HYAL1: (cancer enhanced, 91.4 pTPM)
- IL18: (cancer enhanced, 141.4 pTPM)
- INPP5J: (group enriched, 279.3 pTPM)
- INSRR: (cancer enhanced, 1.0 pTPM)
- INSYN1: (cancer enriched, 156.6 pTPM)
- ISM2: (cancer enhanced, 7.2 pTPM)
- ITPR1: (cancer enhanced, 27.7 pTPM)
- KATNAL2: (cancer enhanced, 27.9 pTPM)
- KBTBD12: (cancer enhanced, 6.2 pTPM)
- KCNJ1: (group enriched, 34.1 pTPM)
- KCNJ11: (cancer enhanced, 25.7 pTPM)
- KCNJ13 (potassium inwardly rectifying channel subfamily J member 13): (group enriched, 4.1 pTPM)
- KCNQ1: (cancer enhanced, 119.6 pTPM)
- KIF13B: (cancer enriched, 103.4 pTPM)
- KIF21A: (cancer enhanced, 99.5 pTPM)
- KIT: (cancer enhanced, 143.8 pTPM)
- KLHL3 (kelch like family member 3): (cancer enriched, 27.1 pTPM)
- KLK1: (cancer enriched, 2586.4 pTPM)
- KLK15: (cancer enriched, 38.3 pTPM)
- KRTAP5-2: (cancer enhanced, 2.4 pTPM)
- KRTAP5-7: (cancer enhanced, 1.2 pTPM)
- KRTAP5-8: (cancer enriched, 29.3 pTPM)
- LAMB4: (cancer enriched, 5.7 pTPM)
- LDHD: (group enriched, 85.9 pTPM)
- LHX9 (LIM homeobox 9): (cancer enriched, 36.2 pTPM)
- LIMCH1: (cancer enhanced, 80.2 pTPM)
- LIMS4: (cancer enriched, 1.2 pTPM)
- LIN7A: (cancer enhanced, 44.3 pTPM)
- LOC128071544: (cancer enhanced, 3.1 pTPM)
- LOXHD1: (group enriched, 1.8 pTPM)
- LRFN5: (group enriched, 6.9 pTPM)
- LRIT3: (cancer enriched, 1.0 pTPM)
- LRRC14B: (cancer enriched, 26.7 pTPM)
- LRRC52: (cancer enhanced, 1.7 pTPM)
- LRRC9: (cancer enhanced, 1.4 pTPM)
- LRRN2: (group enriched, 36.7 pTPM)
- LRRTM1: (group enriched, 39.3 pTPM)
- LSAMP (limbic system associated membrane protein): (cancer enhanced, 37.9 pTPM)
- LY6L: (group enriched, 1.8 pTPM)
- MAB21L3: (cancer enriched, 7.5 pTPM)
- MAL: (group enriched, 644.5 pTPM)
- MARCHF11: (cancer enriched, 6.4 pTPM)
- MCCD1: (group enriched, 6.7 pTPM)
- ME3: (cancer enhanced, 48.3 pTPM)
- METTL21C: (cancer enriched, 1.9 pTPM)
- MMP24: (cancer enhanced, 39.4 pTPM)
- MOB1B: (cancer enriched, 57.2 pTPM)
- MOG: (group enriched, 1.6 pTPM)
- MTSS1: (cancer enhanced, 95.7 pTPM)
- MUC20: (cancer enriched, 270.8 pTPM)
- MYMX: (group enriched, 3.4 pTPM)
- MYO1H: (cancer enriched, 1.5 pTPM)
- MYRIP: (cancer enhanced, 23.5 pTPM)
- MYZAP: (cancer enriched, 84.4 pTPM)
- NALF2: (cancer enhanced, 11.3 pTPM)
- NCR3LG1: (cancer enhanced, 8.5 pTPM)
- NEU1: (cancer enhanced, 5.3 pTPM)
- NHLRC4: (group enriched, 12.3 pTPM)
- NKX6-1: (cancer enriched, 41.5 pTPM)
- NMRK2: (cancer enhanced, 48.9 pTPM)
- NNT: (cancer enhanced, 105.0 pTPM)
- NR0B2: (group enriched, 73.4 pTPM)
- NR3C2: (cancer enhanced, 27.4 pTPM)
- NRG2: (cancer enhanced, 11.5 pTPM)
- NRG3: (cancer enhanced, 6.2 pTPM)
- NRXN3: (cancer enriched, 32.6 pTPM)
- NSUN7: (cancer enhanced, 13.6 pTPM)
- NTN1: (cancer enhanced, 39.2 pTPM)
- NUPR2: (cancer enhanced, 30.6 pTPM)
- NXPH2: (cancer enhanced, 1.8 pTPM)
- ODAD3: (cancer enriched, 32.0 pTPM)
- OGDHL: (group enriched, 401.8 pTPM)
- OR1L8: (cancer enriched, 3.1 pTPM)
- OVCH2: (cancer enhanced, 1.1 pTPM)
- OXCT1: (cancer enriched, 190.7 pTPM)
- OXGR1: (cancer enriched, 21.3 pTPM)
- PABPC4L: (cancer enhanced, 4.3 pTPM)
- PACRG: (cancer enriched, 75.9 pTPM)
- PAK5: (group enriched, 2.0 pTPM)
- PAPPA2: (group enriched, 9.8 pTPM)
- PAQR5: (cancer enhanced, 32.0 pTPM)
- PARVB: (group enriched, 138.3 pTPM)
- PDE1A: (cancer enhanced, 39.1 pTPM)
- PDE1C: (cancer enhanced, 14.4 pTPM)
- PDZRN4: (cancer enhanced, 5.2 pTPM)
- PGPEP1L: (cancer enhanced, 1.2 pTPM)
- PISD: (cancer enhanced, 39.6 pTPM)
- PKIA: (cancer enhanced, 46.6 pTPM)
- PLA2G4F: (cancer enriched, 39.2 pTPM)
- PLCD4: (cancer enhanced, 9.2 pTPM)
- PLCG2: (cancer enhanced, 246.3 pTPM)
- PLCL1: (cancer enhanced, 8.8 pTPM)
- PLCL2: (cancer enhanced, 10.9 pTPM)
- PLCXD3: (group enriched, 8.1 pTPM)
- PLEKHD1: (cancer enriched, 7.9 pTPM)
- PLLP: (cancer enhanced, 206.7 pTPM)
- POU2AF2: (cancer enhanced, 11.2 pTPM)
- POU2AF3: (cancer enhanced, 46.5 pTPM)
- POU3F3: (group enriched, 26.0 pTPM)
- POU3F4: (group enriched, 5.0 pTPM)
- POU6F1: (cancer enhanced, 6.2 pTPM)
- PPARGC1A: (group enriched, 77.1 pTPM)
- PPM1L: (cancer enhanced, 20.4 pTPM)
- PRDM16: (cancer enhanced, 6.7 pTPM)
- PRKAG2: (cancer enhanced, 69.9 pTPM)
- PRKN: (cancer enhanced, 10.0 pTPM)
- PRLR: (group enriched, 16.4 pTPM)
- PRMT8: (cancer enhanced, 2.2 pTPM)
- PRR35: (cancer enhanced, 1.0 pTPM)
- PSG4: (cancer enriched, 15.7 pTPM)
- PSG5: (cancer enriched, 13.4 pTPM)
- PSG9: (cancer enriched, 7.3 pTPM)
- PTCHD4: (group enriched, 3.3 pTPM)
- PTGER3: (cancer enriched, 204.3 pTPM)
- PURG: (group enriched, 1.8 pTPM)
- PVALB: (cancer enriched, 1671.3 pTPM)
- PXK: (cancer enhanced, 100.7 pTPM)
- RAB3A: (cancer enhanced, 30.4 pTPM)
- RANBP3L: (group enriched, 8.9 pTPM)
- RAP1GAP: (cancer enhanced, 256.8 pTPM)
- RCAN2: (group enriched, 116.1 pTPM)
- RHBG: (cancer enriched, 33.7 pTPM)
- RHCG (Rh family C glycoprotein): (cancer enriched, 1345.4 pTPM)
- RIMS1: (cancer enhanced, 4.4 pTPM)
- RNF152: (cancer enriched, 68.4 pTPM)
- RRAGD: (cancer enhanced, 53.5 pTPM)
- RTP2: (cancer enriched, 3.8 pTPM)
- SCG3: (group enriched, 66.8 pTPM)
- SCIN: (group enriched, 190.5 pTPM)
- SCNN1A: (cancer enhanced, 391.1 pTPM)
- SCYGR4: (cancer enhanced, 2.1 pTPM)
- SERPINI1: (cancer enhanced, 67.8 pTPM)
- SERTM2: (cancer enriched, 20.6 pTPM)
- SGK2: (cancer enhanced, 56.7 pTPM)
- SGSM1: (cancer enhanced, 6.2 pTPM)
- SH3GL2: (group enriched, 8.8 pTPM)
- SHISA3: (group enriched, 16.3 pTPM)
- SHOC1: (cancer enriched, 12.2 pTPM)
- SIM1: (group enriched, 10.7 pTPM)
- SIX6: (group enriched, 2.1 pTPM)
- SLC12A1: (group enriched, 4.8 pTPM)
- SLC16A10: (group enriched, 6.0 pTPM)
- SLC16A11: (group enriched, 41.7 pTPM)
- SLC16A7: (cancer enriched, 37.2 pTPM)
- SLC24A2: (group enriched, 2.3 pTPM)
- SLC26A7: (group enriched, 117.6 pTPM)
- SLC2A4: (cancer enriched, 8.9 pTPM)
- SLC35F3 (solute carrier family 35 member F3): (cancer enhanced, 5.5 pTPM)
- SLC38A8: (group enriched, 3.8 pTPM)
- SLC39A13: (cancer enhanced, 160.1 pTPM)
- SLC43A2 (solute carrier family 43 member 2): (cancer enriched, 49.6 pTPM)
- SLC49A3: (cancer enhanced, 30.4 pTPM)
- SLC4A1 (solute carrier family 4 member 1 (Diego blood group)): (cancer enriched, 363.5 pTPM)
- SLC4A5: (group enriched, 21.4 pTPM)
- SLC4A9 (solute carrier family 4 member 9): (cancer enriched, 10.9 pTPM)
- SLC9A2: (cancer enhanced, 12.0 pTPM)
- SLC9A4: (cancer enhanced, 6.2 pTPM)
- SLIT2: (cancer enriched, 37.5 pTPM)
- SMIM10L2B (small integral membrane protein 10 like 2B): (cancer enriched, 15.7 pTPM)
- SMIM24: (cancer enhanced, 728.1 pTPM)
- SMIM34: (cancer enriched, 2.9 pTPM)
- SMIM44: (group enriched, 2.8 pTPM)
- SMIM5: (cancer enhanced, 61.7 pTPM)
- SMOC1: (cancer enhanced, 51.4 pTPM)
- SMTNL1: (cancer enhanced, 3.8 pTPM)
- SNTB1: (cancer enhanced, 99.6 pTPM)
- SORCS2: (cancer enhanced, 19.0 pTPM)
- SPARCL1: (cancer enhanced, 761.4 pTPM)
- SPINK7: (group enriched, 23.0 pTPM)
- SPIRE1: (cancer enhanced, 48.0 pTPM)
- SPMIP6: (cancer enhanced, 24.7 pTPM)
- SPSB4 (splA/ryanodine receptor domain and SOCS box containing 4): (cancer enhanced, 3.8 pTPM)
- SPTBN4: (cancer enhanced, 7.3 pTPM)
- SPX: (group enriched, 58.8 pTPM)
- ST3GAL1: (cancer enhanced, 88.0 pTPM)
- ST3GAL6: (cancer enhanced, 26.8 pTPM)
- ST8SIA5: (group enriched, 6.4 pTPM)
- STAC2: (cancer enriched, 76.2 pTPM)
- STAP1: (cancer enriched, 188.8 pTPM)
- STXBP5L: (cancer enhanced, 3.2 pTPM)
- SUCNR1: (cancer enhanced, 10.2 pTPM)
- SULT1C2: (cancer enhanced, 117.3 pTPM)
- SUSD3: (group enriched, 45.7 pTPM)
- SVOPL: (cancer enhanced, 9.7 pTPM)
- SYNGR3: (cancer enhanced, 58.0 pTPM)
- SYPL2: (group enriched, 3.4 pTPM)
- SYT10: (cancer enriched, 3.8 pTPM)
- SYT13: (cancer enhanced, 74.3 pTPM)
- SYT17: (cancer enhanced, 57.7 pTPM)
- TANGO2 (transport and golgi organization 2 homolog): (cancer enhanced, 115.7 pTPM)
- TBATA: (cancer enriched, 2.6 pTPM)
- TBC1D1: (cancer enriched, 243.5 pTPM)
- TBC1D14: (cancer enriched, 377.6 pTPM)
- TBC1D24 (TBC1 domain family member 24): (cancer enhanced, 17.4 pTPM)
- TBC1D9: (group enriched, 33.8 pTPM)
- TBX15: (cancer enhanced, 19.8 pTPM)
- TFCP2L1: (group enriched, 93.2 pTPM)
- THRSP: (cancer enhanced, 39.0 pTPM)
- THSD7A: (cancer enriched, 22.7 pTPM)
- THSD7B: (cancer enhanced, 3.1 pTPM)
- TIMD4: (cancer enriched, 49.8 pTPM)
- TIPE3: (cancer enriched, 53.0 pTPM)
- TMEM101: (cancer enhanced, 300.0 pTPM)
- TMEM116: (cancer enhanced, 62.9 pTPM)
- TMEM213: (cancer enriched, 389.8 pTPM)
- TMEM255A: (group enriched, 103.1 pTPM)
- TMEM38A: (cancer enriched, 102.0 pTPM)
- TMEM52B: (cancer enriched, 120.2 pTPM)
- TMEM61 (transmembrane protein 61): (cancer enriched, 38.5 pTPM)
- TMEM72: (cancer enriched, 64.4 pTPM)
- TMIE: (group enriched, 9.2 pTPM)
- TMPRSS11E: (cancer enhanced, 26.6 pTPM)
- TRAJ27: (cancer enriched, 5.4 pTPM)
- TRAJ39: (cancer enhanced, 4.7 pTPM)
- TRAJ44: (cancer enhanced, 1.8 pTPM)
- TRAV18: (cancer enhanced, 1.1 pTPM)
- TRHDE: (cancer enhanced, 7.2 pTPM)
- TRIM2: (cancer enhanced, 66.6 pTPM)
- TRIM50: (cancer enriched, 117.6 pTPM)
- TRMT9B: (cancer enhanced, 7.9 pTPM)
- TRPC3: (cancer enhanced, 2.6 pTPM)
- TSGA13: (cancer enriched, 2.6 pTPM)
- TSPAN5: (cancer enhanced, 65.0 pTPM)
- TSPAN7: (cancer enhanced, 219.9 pTPM)
- UBE2QL1: (cancer enhanced, 20.5 pTPM)
- UGT8: (cancer enhanced, 70.9 pTPM)
- UMOD: (group enriched, 49.4 pTPM)
- UMODL1: (cancer enriched, 1.1 pTPM)
- UNC13C: (cancer enhanced, 2.8 pTPM)
- UNC5D: (cancer enhanced, 5.0 pTPM)
- UPP1: (cancer enhanced, 76.3 pTPM)
- VAT1L: (cancer enhanced, 15.2 pTPM)
- VCX3B: (cancer enhanced, 2.5 pTPM)
- VWA5B1 (von Willebrand factor A domain containing 5B1): (cancer enriched, 2.4 pTPM)
- WDR72: (cancer enhanced, 34.2 pTPM)
- ZDHHC23: (cancer enhanced, 17.8 pTPM)
